Set: dentate
Species: Homo sapiens
Database: Harmonizome dataset GeneRIF Biological Term Annotations
Set type: biological term
Association: gene-biological term associations from literature-supported statements describing functions of genes
Measurement: association by literature curation

Genes (27):
CAMK2A, FOXG1, MYH1, SNCA, SYP, GRM2, GSK3B, GRIN3B, CNTF, DPYSL3, NES, CST3, VSNL1, APOE, DISC1, CDKN1A, PDYN, MAPK7, RELN, CREM, HTT, GDNF, CYP7B1, SSTR2, HRH2,
APP, MAPT
